Organism: Homo sapiens
Source: miEAA, NPInter mature

microRNAs (2):
hsa-miR-135b-5p, hsa-miR-19b-1-5p

microRNA set: CTD-3128G10.6
